Organism: Homo sapiens
Source: Alliance of Genome Resources disease annotations
Evidence codes: IAGP association of genotype and phenotype; IEA electronic annotation

Associated genes (1):
- GJB2 (gap junction protein beta 2): implicated via orthology, IEA based on Gjb2 (Mmu) | implicated, IAGP PMID:20307501; IAGP PMID:23924173; IAGP PMID:18950394; 1 more

Disease: autosomal dominant keratitis-ichthyosis-deafness syndrome
A syndrome characterized by congenital deafness, keratopachydermia and constrictions of fingers and toes that has material basis in heterozygous mutation in the GJB2 gene on chromosome 13q.
Identifier: DOID:0060871
Synonyms: AUTOSOMAL DOMINANT KERATITIS-ICHTHYOSIS-HEARING LOSS SYNDROME; autosomal dominant KID syndrome; keratitis, ichthyosis, and deafness (KID) syndrome; KID syndrome
Parent terms: is a autosomal dominant keratitis; is a Keratitis-Ichthyosis-Deafness Syndrome
